Organism: Saccharomyces cerevisiae S288C
Source: Gene Ontology annotations
Aspect: molecular function
Evidence codes: IEA electronic annotation

Genes annotated directly (1):
- TIM17 (protein transporter TIM17): enables, IEA

GO term: mitochondrial protein-transporting ATPase activity
Enables the transfer of a solute or solutes from one side of a membrane to the other according to the reaction: ATP + H2O = ADP + phosphate; drives the transport of proteins into the mitochondrion via the mitochondrial inner membrane translocase complex.
Identifier: GO:0008566
Synonyms: ATPase-coupled mitochondrial protein transporter activity
Parent terms: is a protein-transporting ATPase activity
